Organism: Homo sapiens
Source: GenCC gene-disease validity submissions

Genes (1):
- COL2A1 (collagen type II alpha 1 chain): supportive (autosomal dominant, Orphanet) PMID:10797431

Disease: hypochondrogenesis
Identifier: MONDO:0019669
